GO term: regulation of cellular response to oxidative stress
Species: Sus scrofa
Database: Gene Ontology annotations
Description: Any process that modulates the frequency, rate or extent of cellular response to oxidative stress.
Identifier: GO:1900407
Parent terms: is a regulation of cellular response to stress; is a regulation of response to oxidative stress
Regulates: regulates cellular response to oxidative stress
Child terms with annotated genes: regulation of removal of superoxide radicals (3)
Aspect: biological process
Evidence codes: IEA electronic annotation

Genes annotated directly: involved in, IEA (5):
ABCD1, AIFM2, ALOX5, MAPKAP1, PINK1

Further genes annotated to more specific terms (3):
GCH1, NFE2L2, DHFR
